NAD metabolic process
Homo sapiens, Harmonizome dataset GO Biological Process Annotations 2025

The chemical reactions and pathways involving nicotinamide adenine dinucleotide (NAD), a coenzyme present in most living cells and derived from the B vitamin nicotinic acid. (Gene Ontology, GO_0019674)

Link: http://amigo.geneontology.org/amigo/term/GO:0019674
Set type: biological process
Association: gene-biological process associations from curated gene annotations
Measurement: association by literature curation

Genes (19):
SARM1 NADSYN1 NMNAT1 NUDT17 ALDOB KYNU NUDT12 NAMPT NMNAT3 HAAO GPD1L QPRT NADK2 KMO NMRK1 NMNAT2 NMRK2 CD38 GPD1
